HP_DECREASED_CIRCULATING_APOLIPOPROTEIN_CONCENTRATION
Homo sapiens, MSigDB 2026.2.Hs, Human Phenotype Ontology

Decreased circulating apolipoprotein concentration. The concentration of apolipoprotein in the blood circulation is below the lower limit of normal. []

Exact source: HP:0033459

Members (5):
ABCA1, APOA1, APOA2, APOC2, CCT5
